Transcription factor: FLI1 (Fli-1 proto-oncogene, ETS transcription factor) (part 4 of 5)
Species: Homo sapiens
Database: TFLink, small- and large-scale evidence

Targets, continued:
PGBD5, PGCKA1, PGD, PGF, PGGHG, PGGT1B, PGK1, PGLS, PGLYRP1, PGLYRP2, PGLYRP4, PGM1, PGM2, PGM2L1, PGM3, PGM5, PGP, PGPEP1, PGPEP1L, PGR, PGRMC1, PGRMC2, PGS1, PHACTR1, PHACTR2,
PHACTR3, PHACTR4, PHAF1, PHAX, PHB1, PHB2, PHC1, PHC2, PHC3, PHETA1, PHETA2, PHF1, PHF10, PHF11, PHF12, PHF13, PHF14, PHF19, PHF2, PHF20, PHF20L1, PHF21A, PHF21B, PHF23, PHF24,
PHF3, PHF5A, PHF6, PHF7, PHF8, PHGDH, PHGR1, PHIP, PHKA1, PHKA2, PHKB, PHKG1, PHKG2, PHLDA1, PHLDA2, PHLDA3, PHLDB1, PHLDB2, PHLDB3, PHLPP1, PHLPP2, PHOSPHO1, PHOSPHO2, PHOX2A, PHOX2B,
PHPT1, PHRF1, PHTF1, PHTF2, PHYH, PHYHD1, PHYHIP, PHYHIPL, PHYKPL, PI15, PI16, PI4K2A, PI4K2B, PI4KA, PI4KB, PIANP, PIAS1, PIAS2, PIAS3, PIAS4, PIBF1, PICALM, PICK1, PID1, PIDD1,
PIERCE1, PIERCE2, PIEZO1, PIEZO2, PIF1, PIGA, PIGB, PIGBOS1, PIGC, PIGF, PIGG, PIGH, PIGK, PIGL, PIGM, PIGN, PIGO, PIGP, PIGQ, PIGS, PIGT, PIGU, PIGV, PIGW, PIGX,
PIGY, PIGZ, PIH1D1, PIH1D2, PIK3AP1, PIK3C2A, PIK3C2B, PIK3C2G, PIK3C3, PIK3CA, PIK3CB, PIK3CD, PIK3CG, PIK3IP1, PIK3R1, PIK3R2, PIK3R3, PIK3R4, PIK3R5, PIK3R6, PIKFYVE, PILRA, PILRB, PIM1, PIM2,
PIM3, PIMREG, PIN1, PIN4, PINK1, PINLYP, PINX1, PIP4K2A, PIP4K2B, PIP4K2C, PIP4P1, PIP4P2, PIP5K1A, PIP5K1B, PIP5K1C, PIP5KL1, PIPOX, PIR, PISD, PITHD1, PITPNA, PITPNB, PITPNC1, PITPNM1, PITPNM2,
PITPNM3, PITRM1, PITX1, PITX2, PITX3, PIWIL1, PIWIL2, PIWIL3, PIWIL4, PJA1, PJA2, PJVK, PKD1, PKD1L1, PKD1L2, PKD2, PKD2L2, PKDCC, PKDREJ, PKHD1, PKHD1L1, PKIA, PKIB, PKIG, PKM,
PKMYT1, PKN1, PKN2, PKN3, PKNOX1, PKNOX2, PKP1, PKP2, PKP3, PKP4, PLA1A, PLA2G12A, PLA2G15, PLA2G2C, PLA2G3, PLA2G4A, PLA2G4B, PLA2G4C, PLA2G4D, PLA2G4F, PLA2G6, PLA2G7, PLA2R1, PLAA, PLAAT1,
PLAAT3, PLAAT4, PLAAT5, PLAC8, PLAC9, PLAG1, PLAGL1, PLAGL2, PLAT, PLAU, PLAUR, PLB1, PLBD1, PLBD2, PLCB1, PLCB2, PLCB3, PLCB4, PLCD1, PLCD3, PLCD4, PLCE1, PLCG1, PLCG2, PLCH1,
PLCH2, PLCL1, PLCL2, PLCXD1, PLCXD2, PLCXD3, PLCZ1, PLD1, PLD2, PLD3, PLD4, PLD5, PLD6, PLEC, PLEK, PLEK2, PLEKHA1, PLEKHA2, PLEKHA3, PLEKHA4, PLEKHA5, PLEKHA6, PLEKHA7, PLEKHA8, PLEKHB1,
PLEKHB2, PLEKHD1, PLEKHF1, PLEKHF2, PLEKHG1, PLEKHG2, PLEKHG3, PLEKHG4, PLEKHG4B, PLEKHG5, PLEKHG6, PLEKHG7, PLEKHH1, PLEKHH2, PLEKHH3, PLEKHJ1, PLEKHM1, PLEKHM2, PLEKHM3, PLEKHN1, PLEKHO1, PLEKHO2, PLEKHS1, PLGRKT, PLIN1,
PLIN2, PLIN3, PLIN4, PLIN5, PLK1, PLK2, PLK3, PLK4, PLK5, PLLP, PLOD1, PLOD2, PLOD3, PLP2, PLPBP, PLPP1, PLPP2, PLPP3, PLPP4, PLPP5, PLPP6, PLPP7, PLPPR1, PLPPR2, PLPPR3,
PLPPR5, PLRG1, PLS1, PLS3, PLSCR1, PLSCR2, PLSCR3, PLSCR4, PLTP, PLVAP, PLXDC1, PLXDC2, PLXNA2, PLXNA3, PLXNA4, PLXNB1, PLXNB2, PLXNB3, PLXNC1, PLXND1, PM20D1, PM20D2, PMAIP1, PMCH, PMEL,
PMEPA1, PMF1, PMFBP1, PMIS2, PML, PMM1, PMM2, PMP22, PMPCA, PMPCB, PMS1, PMS2, PMVK, PNCK, PNISR, PNKD, PNKP, PNLDC1, PNMA1, PNMA2, PNMA3, PNMA8A, PNMA8B, PNMA8C, PNMT,
PNN, PNO1, PNP, PNPLA1, PNPLA2, PNPLA3, PNPLA4, PNPLA5, PNPLA6, PNPLA7, PNPLA8, PNPO, PNPT1, PNRC1, PNRC2, POC1A, POC1B, POC1B-GALNT4, POC5, PODN, PODNL1, PODXL, PODXL2, POF1B, POFUT1,
POFUT2, POFUT3, POFUT4, POGK, POGLUT1, POGLUT2, POGLUT3, POGZ, POLA1, POLA2, POLB, POLD1, POLD2, POLD3, POLD4, POLDIP2, POLDIP3, POLE, POLE2, POLE3, POLE4, POLG, POLG2, POLH, POLI,
POLK, POLL, POLM, POLN, POLQ, POLR1A, POLR1B, POLR1C, POLR1D, POLR1E, POLR1F, POLR1G, POLR1H, POLR2A, POLR2B, POLR2C, POLR2D, POLR2E, POLR2F, POLR2G, POLR2H, POLR2I, POLR2J, POLR2J2, POLR2J3,
POLR2K, POLR2L, POLR2M, POLR3A, POLR3B, POLR3C, POLR3D, POLR3E, POLR3F, POLR3G, POLR3GL, POLR3H, POLR3K, POLRMT, POM121, POM121C, POM121L12, POM121L2, POMC, POMGNT1, POMGNT2, POMK, POMP, POMT1, POMT2,
POMZP3, PON1, PON2, PON3, POP1, POP4, POP5, POP7, POPDC1, POPDC2, POPDC3, POR, PORCN, POSTN, POT1, POTEH, POU1F1, POU2AF1, POU2AF3, POU2F1, POU2F2, POU2F3, POU3F1, POU3F2, POU3F3,
POU3F4, POU4F1, POU4F2, POU4F3, POU6F1, POU6F2, PPA1, PPA2, PPAN, PPARA, PPARD, PPARG, PPARGC1A, PPARGC1B, PPAT, PPCDC, PPCS, PPDPF, PPEF1, PPFIA1, PPFIA2, PPFIA3, PPFIA4, PPFIBP1, PPFIBP2,
PPHLN1, PPIA, PPIB, PPIC, PPID, PPIE, PPIF, PPIG, PPIH, PPIL1, PPIL2, PPIL3, PPIL4, PPIL6, PPIP5K2, PPL, PPM1A, PPM1B, PPM1D, PPM1E, PPM1F, PPM1G, PPM1H, PPM1J, PPM1K,
PPM1L, PPM1M, PPM1N, PPME1, PPOX, PPP1CA, PPP1CB, PPP1CC, PPP1R10, PPP1R11, PPP1R12A, PPP1R12B, PPP1R12C, PPP1R13B, PPP1R13L, PPP1R14A, PPP1R14B, PPP1R14C, PPP1R15A, PPP1R15B, PPP1R16A, PPP1R16B, PPP1R18, PPP1R1A, PPP1R1B,
PPP1R1C, PPP1R2, PPP1R21, PPP1R26, PPP1R27, PPP1R2C, PPP1R35, PPP1R36, PPP1R37, PPP1R3B, PPP1R3C, PPP1R3D, PPP1R3E, PPP1R3F, PPP1R3G, PPP1R42, PPP1R7, PPP1R8, PPP1R9A, PPP1R9B, PPP2CA, PPP2CB, PPP2R1A, PPP2R1B, PPP2R2A,
PPP2R2B, PPP2R2C, PPP2R2D, PPP2R3A, PPP2R3B, PPP2R3C, PPP2R5A, PPP2R5B, PPP2R5C, PPP2R5D, PPP2R5E, PPP3CA, PPP3CB, PPP3CC, PPP3R1, PPP4C, PPP4R1, PPP4R2, PPP4R3A, PPP4R3B, PPP4R4, PPP5C, PPP5D1P, PPP6C, PPP6R1,
PPP6R2, PPP6R3, PPRC1, PPT1, PPT2, PPTC7, PPWD1, PPY, PQBP1, PRAC1, PRAC2, PRADC1, PRAF2, PRAG1, PRAM1, PRAME, PRAP1, PRB2, PRC1, PRCC, PRCD, PRCP, PRDM1, PRDM10, PRDM11,
PRDM12, PRDM14, PRDM15, PRDM16, PRDM2, PRDM4, PRDM5, PRDM6, PRDM8, PRDM9, PRDX1, PRDX2, PRDX3, PRDX4, PRDX5, PRDX6, PREB, PRELID1, PRELID2, PRELID3A, PRELID3B, PREP, PREPL, PREX1, PREX2,
PRF1, PRG2, PRH1, PRICKLE1, PRICKLE2, PRICKLE3, PRICKLE4, PRIM1, PRIM2, PRIMA1, PRIMPOL, PRKAA1, PRKAA2, PRKAB1, PRKAB2, PRKACA, PRKACB, PRKAG1, PRKAG2, PRKAG3, PRKAR1A, PRKAR1B, PRKAR2A, PRKAR2B, PRKCA,
PRKCB, PRKCD, PRKCE, PRKCG, PRKCH, PRKCI, PRKCQ, PRKCSH, PRKCZ, PRKD1, PRKD2, PRKD3, PRKDC, PRKG1, PRKG2, PRKN, PRKRA, PRKRIP1, PRKX, PRL, PRLH, PRLHR, PRLR, PRMT1, PRMT2,
PRMT2IP, PRMT3, PRMT5, PRMT6, PRMT7, PRMT8, PRMT9, PRND, PRNP, PRNT, PROB1, PROC, PROCA1, PROCR, PRODH2, PROK2, PROKR1, PROM1, PROM2, PROP1, PRORP, PROS1, PROSER1, PROSER2, PROSER3,
PROX1, PROX2, PROZ, PRP4K, PRPF18, PRPF19, PRPF3, PRPF31, PRPF38A, PRPF38B, PRPF39, PRPF4, PRPF40A, PRPF40B, PRPF6, PRPF8, PRPH, PRPH2, PRPS1, PRPS1L1, PRPS2, PRPSAP1, PRPSAP2, PRR11, PRR12,
PRR13, PRR14, PRR14L, PRR15, PRR15L, PRR16, PRR18, PRR19, PRR22, PRR23A, PRR23B, PRR23E, PRR25, PRR27, PRR29, PRR3, PRR34, PRR35, PRR36, PRR4, PRR5, PRR5-ARHGAP8, PRR5L, PRR7, PRR9,
PRRC1, PRRC2A, PRRC2B, PRRC2C, PRRG1, PRRG2, PRRG3, PRRG4, PRRT1, PRRT1B, PRRT2, PRRT3, PRRT4, PRRX1, PRRX2, PRSS12, PRSS16, PRSS2, PRSS21, PRSS22, PRSS23, PRSS27, PRSS3, PRSS35, PRSS36,
PRSS41, PRSS42P, PRSS48, PRSS50, PRSS51, PRSS55, PRSS56, PRSS57, PRTFDC1, PRTG, PRTN3, PRUNE1, PRUNE2, PRX, PRXL2A, PRXL2B, PRXL2C, PSAP, PSAT1, PSCA, PSD, PSD2, PSD3, PSD4, PSEN1,
PSEN2, PSENEN, PSG2, PSG6, PSIP1, PSKH1, PSKH2, PSMA1, PSMA2, PSMA3, PSMA4, PSMA5, PSMA6, PSMA7, PSMA8, PSMB1, PSMB10, PSMB2, PSMB3, PSMB4, PSMB5, PSMB6, PSMB7, PSMB8, PSMB9,
PSMC1, PSMC2, PSMC3, PSMC3IP, PSMC4, PSMC5, PSMC6, PSMD1, PSMD10, PSMD11, PSMD12, PSMD13, PSMD14, PSMD2, PSMD3, PSMD4, PSMD5, PSMD6, PSMD7, PSMD8, PSMD9, PSME1, PSME2, PSME3, PSME3IP1,
PSME4, PSMF1, PSMG1, PSMG2, PSMG3, PSMG4, PSORS1C1, PSORS1C2, PSPC1, PSPH, PSPN, PSRC1, PSTK, PSTPIP1, PSTPIP2, PTAFR, PTAR1, PTBP1, PTBP2, PTBP3, PTCD1, PTCD2, PTCD3, PTCH1, PTCH2,
PTCHD1, PTCHD3, PTCHD4, PTCRA, PTDSS1, PTDSS2, PTEN, PTER, PTF1A, PTGDR, PTGDR2, PTGDS, PTGER1, PTGER2, PTGER3, PTGER4, PTGES, PTGES2, PTGES3, PTGES3L, PTGFR, PTGFRN, PTGIR, PTGIS, PTGR1,
PTGR2, PTGR3, PTGS1, PTGS2, PTH1R, PTH2, PTH2R, PTHLH, PTK2, PTK2B, PTK6, PTK7, PTMA, PTMS, PTOV1, PTP4A1, PTP4A2, PTP4A3, PTPA, PTPDC1, PTPMT1, PTPN1, PTPN11, PTPN12, PTPN13,
PTPN14, PTPN18, PTPN2, PTPN20, PTPN21, PTPN22, PTPN23, PTPN3, PTPN4, PTPN5, PTPN6, PTPN7, PTPN9, PTPRA, PTPRB, PTPRC, PTPRCAP, PTPRD, PTPRE, PTPRF, PTPRG, PTPRH, PTPRJ, PTPRK, PTPRM,
PTPRN, PTPRN2, PTPRO, PTPRQ, PTPRR, PTPRS, PTPRT, PTPRU, PTRH1, PTRH2, PTRHD1, PTS, PTTG1, PTTG1IP, PTX3, PTX4, PUDP, PUF60, PUM1, PUM2, PUM3, PURA, PURB, PURG, PUS1,
PUS10, PUS3, PUS7, PUS7L, PUSL1, PVALB, PVALEF, PVR, PVRIG, PWP1, PWP2, PWWP2A, PWWP2B, PWWP3A, PXDC1, PXDN, PXDNL, PXK, PXMP2, PXMP4, PXN, PXT1, PXYLP1, PYCARD, PYCR1,
PYCR2, PYCR3, PYDC1, PYGB, PYGL, PYGM, PYGO1, PYGO2, PYM1, PYROXD1, PYROXD2, PYURF, PYY, PZP, QARS1, QDPR, QKI, QNG1, QPCT, QPCTL, QPRT, QRFP, QRFPR, QRICH1, QRICH2,
QRSL1, QSER1, QSOX1, QSOX2, QTGAL, QTMAN, QTRT1, QTRT2, R3HCC1, R3HCC1L, R3HDM1, R3HDM2, R3HDM4, RAB10, RAB11A, RAB11B, RAB11FIP1, RAB11FIP2, RAB11FIP3, RAB11FIP4, RAB11FIP5, RAB12, RAB13, RAB14, RAB15,
RAB17, RAB18, RAB1A, RAB1B, RAB20, RAB21, RAB22A, RAB23, RAB24, RAB25, RAB26, RAB27A, RAB27B, RAB28, RAB29, RAB2A, RAB2B, RAB30, RAB31, RAB32, RAB33A, RAB33B, RAB34, RAB35, RAB36,
RAB37, RAB38, RAB39A, RAB39B, RAB3A, RAB3B, RAB3C, RAB3D, RAB3GAP1, RAB3GAP2, RAB3IL1, RAB3IP, RAB40AL, RAB40B, RAB40C, RAB42, RAB43, RAB44, RAB4A, RAB4B, RAB5A, RAB5B, RAB5C, RAB5IF, RAB6A,
RAB6B, RAB6C, RAB7A, RAB7B, RAB8A, RAB8B, RAB9A, RAB9B, RABAC1, RABEP1, RABEP2, RABEPK, RABGAP1, RABGAP1L, RABGEF1, RABGGTA, RABGGTB, RABIF, RABL2A, RABL2B, RABL3, RABL6, RAC1, RAC2, RAC3,
RACGAP1, RACK1, RAD1, RAD17, RAD18, RAD21, RAD21L1, RAD23A, RAD23B, RAD50, RAD51, RAD51AP1, RAD51AP2, RAD51B, RAD51C, RAD51D, RAD52, RAD54B, RAD54L, RAD54L2, RAD9A, RAD9B, RADIL, RADX, RAE1,
RAET1E, RAET1G, RAET1L, RAF1, RAG1, RAG2, RAI1, RAI14, RALA, RALB, RALBP1, RALGAPA1, RALGAPA2, RALGAPB, RALGDS, RALGPS1, RALGPS2, RALY, RALYL, RAMAC, RAMP1, RAMP2, RAMP3, RAN, RANBP1,
RANBP10, RANBP17, RANBP2, RANBP3, RANBP6, RANBP9, RANGAP1, RANGRF, RAP1A, RAP1B, RAP1GAP, RAP1GAP2, RAP1GDS1, RAP2A, RAP2B, RAP2C, RAPGEF1, RAPGEF2, RAPGEF3, RAPGEF4, RAPGEF5, RAPGEF6, RAPGEFL1, RAPH1, RAPSN,
RARA, RARB, RARG, RARRES1, RARRES2, RARS1, RARS2, RASA1, RASA2, RASA3, RASA4, RASA4B, RASAL1, RASAL2, RASAL3, RASD1, RASD2, RASEF, RASGEF1A, RASGEF1B, RASGEF1C, RASGRF1, RASGRF2, RASGRP1, RASGRP2,
RASGRP3, RASGRP4, RASIP1, RASL10A, RASL10B, RASL11A, RASL11B, RASL12, RASSF1, RASSF10, RASSF2, RASSF3, RASSF4, RASSF5, RASSF6, RASSF7, RASSF8, RAVER1, RAVER2, RAX, RAX2, RB1, RB1CC1, RBAK, RBAK-RBAKDN,
RBBP4, RBBP5, RBBP6, RBBP7, RBBP8, RBBP8NL, RBBP9, RBCK1, RBFA, RBFOX1, RBFOX2, RBFOX3, RBIS, RBKS, RBL1, RBL2, RBM10, RBM11, RBM12, RBM12B, RBM14, RBM15, RBM15B, RBM17, RBM18,
RBM19, RBM20, RBM22, RBM23, RBM24, RBM25, RBM26, RBM27, RBM28, RBM3, RBM33, RBM34, RBM38, RBM39, RBM4, RBM41, RBM42, RBM43, RBM44, RBM45, RBM46, RBM47, RBM48, RBM4B, RBM5,
RBM6, RBM7, RBM8A, RBMS1, RBMS2, RBMS3, RBMX, RBMX2, RBMXL1, RBMXL2, RBP1, RBP4, RBP5, RBP7, RBPJ, RBPJL, RBPMS, RBPMS2, RBSN, RBX1, RC3H1, RC3H2, RCAN1, RCAN2, RCAN3,
RCBTB1, RCBTB2, RCC1, RCC1L, RCC2, RCCD1, RCE1, RCHY1, RCL1, RCN1, RCN2, RCN3, RCOR1, RCOR2, RCOR3, RCSD1, RD3, RDH10, RDH11, RDH12, RDH13, RDH14, RDH16, RDH5, RDH8,
RDM1, RDX, REC114, REC8, RECK, RECQL, RECQL4, RECQL5, REDIC1, REEP1, REEP2, REEP3, REEP4, REEP5, REEP6, REG4, REL, RELA, RELB, RELCH, RELL1, RELL2, RELN, RELT, REM1,
REM2, REN, RENBP, REPIN1, REPS1, REPS2, RER1, RERE, RERG, RERGL, RESF1, RESP18, REST, RET, RETN, RETREG1, RETREG2, RETREG3, RETSAT, REV1, REV3L, REX1BD, REXO1, REXO2, REXO4,
REXO5, RFC1, RFC2, RFC3, RFC4, RFC5, RFESD, RFFL, RFK, RFLNA, RFNG, RFPL2, RFPL3, RFPL3S, RFT1, RFTN1, RFTN2, RFWD3, RFX1, RFX2, RFX3, RFX4, RFX5, RFX6, RFX7,
RFX8, RFXANK, RFXAP, RGCC, RGL1, RGL2, RGL3, RGL4, RGMA, RGMB, RGN, RGP1, RGPD8, RGR, RGS1, RGS10, RGS11, RGS12, RGS14, RGS16, RGS17, RGS18, RGS19, RGS2, RGS20,
RGS21, RGS22, RGS3, RGS4, RGS5, RGS6, RGS7, RGS7BP, RGS9, RGS9BP, RHBDD1, RHBDD2, RHBDD3, RHBDF1, RHBDF2, RHBDL1, RHBDL2, RHBDL3, RHBG, RHCE, RHCG, RHD, RHEB, RHEBL1, RHEX,
RHNO1, RHO, RHOA, RHOB, RHOBTB1, RHOBTB2, RHOBTB3, RHOC, RHOD, RHOF, RHOG, RHOH, RHOJ, RHOQ, RHOT1, RHOT2, RHOU, RHOV, RHPN1, RHPN2, RIBC1, RIBC2, RIC1, RIC3, RIC8A,
RIC8B, RICTOR, RIDA, RIF1, RIGI, RIIAD1, RILP, RILPL1, RILPL2, RIMBP2, RIMKLA, RIMKLB, RIMOC1, RIMS1, RIMS2, RIMS3, RIN1, RIN2, RIN3, RING1, RINL, RINT1, RIOK1, RIOK2, RIOK3,
RIOX1, RIOX2, RIPK1, RIPK2, RIPK3, RIPK4, RIPOR1, RIPOR2, RIPOR3, RIPPLY2, RIPPLY3, RIT1, RIT2, RITA1, RLF, RLIG1, RLIM, RLN3, RMC1, RMDN1, RMDN2, RMDN3, RMI1, RMI2, RMND1,
RMND5A, RMND5B, RMP64, RNASE1, RNASE11, RNASE13, RNASE2, RNASE3, RNASE4, RNASE6, RNASE7, RNASE8, RNASEH1, RNASEH2A, RNASEH2B, RNASEH2C, RNASEK, RNASEK-C17orf49, RNASEL, RNASET2, RND1, RND2, RND3, RNF10, RNF103,
RNF11, RNF111, RNF112, RNF113A, RNF113B, RNF114, RNF115, RNF121, RNF122, RNF123, RNF125, RNF126, RNF13, RNF130, RNF135, RNF138, RNF139, RNF14, RNF141, RNF144A, RNF144B, RNF145, RNF146, RNF149, RNF150,
RNF151, RNF152, RNF157, RNF166, RNF167, RNF168, RNF169, RNF17, RNF170, RNF175, RNF180, RNF181, RNF182, RNF183, RNF185, RNF187, RNF19A, RNF19B, RNF2, RNF20, RNF207, RNF208, RNF212, RNF212B, RNF213,
RNF214, RNF215, RNF216, RNF217, RNF220, RNF222, RNF223, RNF224, RNF225, RNF227, RNF24, RNF25, RNF26, RNF31, RNF32, RNF34, RNF38, RNF39, RNF4, RNF40, RNF41, RNF43, RNF44, RNF5, RNF6,
RNF7, RNF8, RNFT1, RNFT2, RNGTT, RNH1, RNLS, RNMT, RNPC3, RNPEP, RNPEPL1, RNPS1, RO60, ROBO1, ROBO2, ROBO3, ROBO4, ROCK1, ROCK2, ROGDI, ROM1, ROMO1, ROPN1L, ROR1, ROR2,
RORA, RORB, RORC, ROS1, RP1, RP2, RP9, RPA1, RPA2, RPA3, RPAIN, RPAP1, RPAP2, RPAP3, RPE, RPF1, RPF2, RPGR, RPGRIP1, RPGRIP1L, RPH3A, RPH3AL, RPIA, RPL10, RPL10A,
RPL10L, RPL11, RPL12, RPL13, RPL13A, RPL14, RPL15, RPL17, RPL17-C18orf32, RPL18, RPL18A, RPL19, RPL21, RPL22, RPL22L1, RPL23, RPL23A, RPL24, RPL26, RPL26L1, RPL27, RPL27A, RPL28, RPL29, RPL3,
RPL30, RPL31, RPL32, RPL34, RPL35, RPL35A, RPL36, RPL36A, RPL36A-HNRNPH2, RPL36AL, RPL37, RPL37A, RPL38, RPL39, RPL39L, RPL3L, RPL4, RPL41, RPL5, RPL6, RPL7, RPL7A, RPL7L1, RPL8, RPL9,
RPLP0, RPLP1, RPLP2, RPN1, RPN2, RPP14, RPP21, RPP25, RPP25L, RPP30, RPP38, RPP40, RPRD1A, RPRD1B, RPRD2, RPRM, RPRML, RPS10, RPS10-NUDT3, RPS11, RPS12, RPS13, RPS14, RPS15, RPS15A,
RPS16, RPS17, RPS18, RPS19, RPS19BP1, RPS2, RPS20, RPS21, RPS23, RPS24, RPS25, RPS26, RPS27, RPS27A, RPS27L, RPS28, RPS29, RPS3, RPS3A, RPS4X, RPS5, RPS6, RPS6KA1, RPS6KA2, RPS6KA3,
RPS6KA4, RPS6KA5, RPS6KA6, RPS6KB1, RPS6KB2, RPS6KC1, RPS6KL1, RPS7, RPS8, RPS9, RPSA, RPTOR, RPUSD1, RPUSD2, RPUSD3, RPUSD4, RRAD, RRAGA, RRAGB, RRAGC, RRAGD, RRAS, RRAS2, RRBP1, RREB1,
RRM1, RRM2, RRM2B, RRN3, RRP1, RRP12, RRP15, RRP1B, RRP36, RRP7A, RRP8, RRP9, RRS1, RSAD1, RSAD2, RSBN1, RSBN1L, RSF1, RSKR, RSL1D1, RSL24D1, RSPH1, RSPH10B, RSPH10B2, RSPH14,
RSPH3, RSPH4A, RSPH6A, RSPH9, RSPO1, RSPO2, RSPO3, RSPRY1, RSRC1, RSRC2, RSRP1, RSU1, RTBDN, RTCA, RTCB, RTEL1, RTEL1-TNFRSF6B, RTF1, RTF2, RTKN, RTKN2, RTL10, RTL3, RTL5, RTL6,
RTL8A, RTL8B, RTL8C, RTL9, RTN1, RTN2, RTN3, RTN4, RTN4IP1, RTN4R, RTN4RL1, RTN4RL2, RTP3, RTP4, RTRAF, RTTN, RUBCN, RUBCNL, RUFY1, RUFY2, RUFY3, RUFY4, RUMY1, RUMY2, RUNDC1,
RUNDC3A, RUNDC3B, RUNX1, RUNX1T1, RUNX2, RUNX3, RUSC1, RUSC2, RUSF1, RUVBL1, RUVBL2, RWDD1, RWDD2A, RWDD2B, RWDD3, RWDD4, RXFP1, RXFP3, RXFP4, RXRA, RXRB, RXRG, RXYLT1, RYBP, RYK,
RYR1, RYR2, RYR3, S100A1, S100A10, S100A11, S100A12, S100A13, S100A14, S100A16, S100A2, S100A3, S100A4, S100A5, S100A6, S100A8, S100A9, S100B, S100P, S100PBP, S100Z, S1PR1, S1PR2, S1PR3, S1PR4,
S1PR5, SAA1, SAAL1, SAC3D1, SACK1A, SACK1B, SACK1C, SACK1D, SACK1E, SACK1F, SACK1G, SACK1H, SACM1L, SACS, SAE1, SAFB, SAFB2, SAG, SAGE1, SALL2, SALL3, SALL4, SAMD10, SAMD11, SAMD12,
SAMD13, SAMD14, SAMD15, SAMD3, SAMD4A, SAMD4B, SAMD5, SAMD8, SAMD9, SAMD9L, SAMHD1, SAMM50, SAMSN1, SAMTOR, SANBR, SAP130, SAP18, SAP25, SAP30, SAP30BP, SAP30L, SAPCD1, SAPCD2, SAR1A, SAR1B,
SARAF, SARDH, SARM1, SARNP, SARS1, SARS2, SART1, SART3, SASH1, SASH3, SASS6, SAT1, SAT2, SATB1, SATB2, SAV1, SAXO1, SAXO2, SAXO4, SAXO5, SAXO6, SAYSD1, SBDS, SBF1, SBF2,
SBK1, SBK2, SBK3, SBNO1, SBNO2, SBSN, SBSPON, SC5D, SCAF1, SCAF11, SCAF4, SCAF8, SCAI, SCAMP1, SCAMP2, SCAMP3, SCAMP4, SCAMP5, SCAND1, SCAND3, SCAP, SCAPER, SCARA3, SCARA5, SCARB1,
SCARB2, SCARF1, SCARF2, SCCPDH, SCD, SCD5, SCFD1, SCFD2, SCG2, SCG3, SCG5, SCGB2B2, SCGB3A1, SCGN, SCHIP1, SCIMP, SCIN, SCLT1, SCLY, SCMH1, SCML1, SCML2, SCML4, SCN1A, SCN1B,
SCN2A, SCN3A, SCN3B, SCN4A, SCN4B, SCN5A, SCN7A, SCN8A, SCN9A, SCNM1, SCNN1A, SCNN1B, SCNN1D, SCNN1G, SCO1, SCO2, SCOC, SCP2, SCPEP1, SCRIB, SCRN1, SCRN2, SCRN3, SCRT1, SCRT2,
SCT, SCTR, SCUBE1, SCUBE2, SCUBE3, SCX, SCYGR10, SCYL1, SCYL2, SCYL3, SDAD1, SDC1, SDC2, SDC3, SDC4, SDCBP, SDCBP2, SDCCAG8, SDE2, SDF2, SDF2L1, SDF4, SDHA, SDHAF1, SDHAF2,
SDHAF3, SDHAF4, SDHB, SDHC, SDHD, SDK1, SDK2, SDR16C5, SDR39U1, SDR42E1, SDR42E2, SDS, SDSL, SEC11A, SEC11C, SEC13, SEC14L1, SEC14L2, SEC14L3, SEC14L4, SEC14L5, SEC14L6, SEC16A, SEC16B, SEC22A,
SEC22B, SEC22C, SEC23A, SEC23B, SEC23IP, SEC24A, SEC24B, SEC24C, SEC24D, SEC31A, SEC31B, SEC61A1, SEC61A2, SEC61B, SEC61G, SEC62, SEC63, SECISBP2, SECISBP2L, SECTM1, SEH1L, SEL1L, SEL1L2, SEL1L3, SELE,
SELENBP1, SELENOF, SELENOH, SELENOI, SELENOK, SELENOM, SELENON, SELENOO, SELENOP, SELENOS, SELENOT, SELENOV, SELENOW, SELL, SELPLG, SEM1, SEMA3A, SEMA3B, SEMA3C, SEMA3D, SEMA3E, SEMA3F, SEMA3G, SEMA4A, SEMA4B,
SEMA4C, SEMA4D, SEMA4F, SEMA4G, SEMA5B, SEMA6A, SEMA6B, SEMA6C, SEMA6D, SEMA7A, SEMG1, SENP1, SENP2, SENP3, SENP3-EIF4A1, SENP5, SENP6, SENP7, SENP8, SEPHS1, SEPSECS, SEPTIN1, SEPTIN10, SEPTIN11, SEPTIN12,
SEPTIN2, SEPTIN3, SEPTIN4, SEPTIN5, SEPTIN6, SEPTIN7, SEPTIN8, SEPTIN9, SERAC1, SERBP1, SERF2, SERGEF, SERHL2, SERINC1, SERINC2, SERINC3, SERINC4, SERINC5, SERP1, SERP2, SERPINA1, SERPINA5, SERPINB1, SERPINB10, SERPINB2,
SERPINB6, SERPINB7, SERPINB8, SERPINB9, SERPIND1, SERPINE1, SERPINE2, SERPINE3, SERPINF1, SERPING1, SERPINH1, SERPINI1, SERTAD1, SERTAD2, SERTAD3, SERTAD4, SERTM1, SESN1, SESN2, SESN3, SESTD1, SET, SETBP1, SETD1A, SETD1B,
SETD2, SETD3, SETD4, SETD5, SETD6, SETD7, SETD9, SETDB1, SETDB2, SETMAR, SETSIP, SETX, SEZ6, SEZ6L, SEZ6L2, SF1, SF3A1, SF3A2, SF3A3, SF3B1, SF3B2, SF3B3, SF3B4, SF3B5, SF3B6,
SFI1, SFMBT1, SFMBT2, SFN, SFPQ, SFR1, SFRP1, SFRP2, SFRP4, SFRP5, SFSWAP, SFT2D1, SFT2D2, SFT2D3, SFTA2, SFTA3, SFTPA1, SFTPA2, SFTPB, SFTPC, SFTPD, SFXN1, SFXN2, SFXN3, SFXN4,
SFXN5, SGCA, SGCB, SGCE, SGCZ, SGF29, SGIP1, SGK1, SGK2, SGK3, SGMS1, SGMS2, SGO1, SGO2, SGPL1, SGPP1, SGSH, SGSM1, SGSM2, SGSM3, SGTA, SGTB, SH2B1, SH2B2, SH2B3,
SH2D1B, SH2D2A, SH2D3A, SH2D3C, SH2D4A, SH2D4B, SH2D5, SH2D6, SH2D7, SH3BGR, SH3BGRL, SH3BGRL2, SH3BGRL3, SH3BP1, SH3BP2, SH3BP4, SH3BP5, SH3BP5L, SH3D19, SH3GL1, SH3GL2, SH3GL3, SH3GLB1, SH3GLB2, SH3KBP1,
SH3PXD2A, SH3PXD2B, SH3RF1, SH3RF2, SH3RF3, SH3TC1, SH3TC2, SH3YL1, SHANK1, SHANK2, SHANK3, SHARPIN, SHB, SHBG, SHC1, SHC2, SHC3, SHC4, SHCBP1, SHCBP1L, SHD, SHE, SHF, SHFL, SHH,
SHISA2, SHISA3, SHISA4, SHISA5, SHISA6, SHISA7, SHISA8, SHISAL1, SHISAL2A, SHISAL2B, SHKBP1, SHLD1, SHLD2, SHLD3, SHMT1, SHMT2, SHOC1, SHOC2, SHOX, SHOX2, SHPK, SHPRH, SHQ1, SHROOM1, SHROOM2,
SHROOM3, SHROOM4, SHTN1, SIAE, SIAH1, SIAH2, SIAH3, SIDT1, SIDT2, SIGIRR, SIGLEC1, SIGLEC10, SIGLEC11, SIGLEC12, SIGLEC14, SIGLEC15, SIGLEC5, SIGLEC6, SIGLEC7, SIGLEC8, SIGLEC9, SIGLECL1, SIGMAR1, SIK2, SIK3,
SIKE1, SIL1, SIM1, SIM2, SIMC1, SIN3A, SIN3B, SINHCAF, SIPA1, SIPA1L1, SIPA1L2, SIPA1L3, SIRAL1, SIRAL2, SIRPA, SIRPB1, SIRPB2, SIRPG, SIRT1, SIRT2, SIRT3, SIRT4, SIRT5, SIRT6, SIRT7,
SIVA1, SIX1, SIX2, SIX3, SIX4, SIX5, SIX6, SKA1, SKA2, SKA3, SKAP1, SKAP2, SKI, SKIC2, SKIC3, SKIC8, SKIDA1, SKIL, SKOR1, SKP1, SKP2, SLA, SLA2, SLAIN1, SLAIN2,
SLAMF1, SLAMF7, SLAMF8, SLAMF9, SLBP, SLC10A1, SLC10A3, SLC10A4, SLC10A6, SLC10A7, SLC11A1, SLC11A2, SLC12A1, SLC12A2, SLC12A3, SLC12A4, SLC12A5, SLC12A6, SLC12A7, SLC12A8, SLC12A9, SLC13A3, SLC13A4, SLC13A5, SLC14A1,
SLC14A2, SLC15A1, SLC15A2, SLC15A3, SLC15A4, SLC15A5, SLC16A1, SLC16A10, SLC16A11, SLC16A12, SLC16A13, SLC16A14, SLC16A2, SLC16A3, SLC16A5, SLC16A6, SLC16A7, SLC16A8, SLC16A9, SLC17A2, SLC17A3, SLC17A5, SLC17A7, SLC17A9, SLC18A1,
SLC18A2, SLC18B1, SLC19A1, SLC19A2, SLC19A3, SLC1A1, SLC1A2, SLC1A3, SLC1A4, SLC1A5, SLC1A6, SLC1A7, SLC20A1, SLC20A2, SLC22A10, SLC22A11, SLC22A12, SLC22A14, SLC22A15, SLC22A16, SLC22A17, SLC22A2, SLC22A23, SLC22A24, SLC22A3,
SLC22A31, SLC22A4, SLC22A5, SLC22A8, SLC23A2, SLC24A1, SLC24A2, SLC24A3, SLC24A4, SLC24A5, SLC25A1, SLC25A10, SLC25A11, SLC25A12, SLC25A13, SLC25A14, SLC25A15, SLC25A16, SLC25A17, SLC25A18, SLC25A19, SLC25A2, SLC25A20, SLC25A21, SLC25A22,
SLC25A23, SLC25A24, SLC25A25, SLC25A26, SLC25A27, SLC25A28, SLC25A29, SLC25A3, SLC25A30, SLC25A31, SLC25A32, SLC25A33, SLC25A34, SLC25A35, SLC25A36, SLC25A37, SLC25A38, SLC25A39, SLC25A4, SLC25A40, SLC25A41, SLC25A42, SLC25A43, SLC25A44, SLC25A45,
SLC25A46, SLC25A47, SLC25A48, SLC25A5, SLC25A51, SLC25A52, SLC25A53, SLC25A6, SLC26A1, SLC26A10P, SLC26A11, SLC26A2, SLC26A4, SLC26A5, SLC26A6, SLC26A7, SLC26A8, SLC26A9, SLC27A1, SLC27A2, SLC27A3, SLC27A4, SLC27A5, SLC27A6, SLC28A2,
SLC29A1, SLC29A2, SLC29A3, SLC2A1, SLC2A10, SLC2A11, SLC2A12, SLC2A13, SLC2A14, SLC2A2, SLC2A3, SLC2A4, SLC2A4RG, SLC2A5, SLC2A6, SLC2A8, SLC2A9, SLC30A1, SLC30A10, SLC30A2, SLC30A3, SLC30A4, SLC30A5, SLC30A6, SLC30A7,
SLC30A8, SLC30A9, SLC31A1, SLC31A2, SLC32A1, SLC33A1, SLC33A2, SLC34A1, SLC34A2, SLC34A3, SLC35A1, SLC35A2, SLC35A3, SLC35A4, SLC35A5, SLC35B1, SLC35B2, SLC35B3, SLC35B4, SLC35C1, SLC35D1, SLC35D2, SLC35D3, SLC35D4, SLC35E1,
SLC35E2A, SLC35E2B, SLC35E3, SLC35E4, SLC35F1, SLC35F2, SLC35F3, SLC35F4, SLC35F5, SLC35F6, SLC35G1, SLC35G2, SLC35G6, SLC35H1, SLC36A1, SLC36A3, SLC36A4, SLC37A1, SLC37A2, SLC37A3, SLC38A1, SLC38A10, SLC38A11, SLC38A12, SLC38A2,
SLC38A3, SLC38A4, SLC38A5, SLC38A6, SLC38A7, SLC38A8, SLC38A9, SLC39A1, SLC39A10, SLC39A11, SLC39A12, SLC39A13, SLC39A14, SLC39A2, SLC39A3, SLC39A4, SLC39A5, SLC39A6, SLC39A7, SLC39A8, SLC39A9, SLC3A2, SLC40A1, SLC41A1, SLC41A2,
SLC41A3, SLC43A1, SLC43A2, SLC43A3, SLC44A1, SLC44A2, SLC44A3, SLC44A4, SLC45A1, SLC45A2, SLC45A3, SLC45A4, SLC46A1, SLC46A2, SLC46A3, SLC47A1, SLC47A2, SLC48A1, SLC49A3, SLC49A4, SLC4A10, SLC4A11, SLC4A1AP, SLC4A2, SLC4A3,
SLC4A4, SLC4A5, SLC4A7, SLC4A8, SLC50A1, SLC51A, SLC51B, SLC52A2, SLC52A3, SLC5A1, SLC5A10, SLC5A2, SLC5A3, SLC5A4, SLC5A5, SLC5A6, SLC5A7, SLC5A8, SLC5A9, SLC60A1, SLC60A2, SLC61A1, SLC66A1, SLC66A1LP, SLC66A2,
SLC66A3, SLC67A1, SLC67A1-AS, SLC67A2, SLC68A1, SLC6A1, SLC6A11, SLC6A12, SLC6A13, SLC6A15, SLC6A16, SLC6A17, SLC6A19, SLC6A2, SLC6A20, SLC6A3, SLC6A4, SLC6A6, SLC6A7, SLC6A8, SLC6A9, SLC71A1, SLC71A2, SLC71A3P, SLC75A1,
SLC7A1, SLC7A10, SLC7A11, SLC7A2, SLC7A4, SLC7A5, SLC7A6, SLC7A6OS, SLC7A7, SLC7A8, SLC7A9, SLC8A1, SLC8A2, SLC8A3, SLC8B1, SLC9A1, SLC9A2, SLC9A3, SLC9A5, SLC9A6, SLC9A7, SLC9A8, SLC9A9, SLC9B1, SLC9B2,
SLC9C2, SLC9D1, SLCO1B3, SLCO2A1, SLCO2B1, SLCO3A1, SLCO4A1, SLCO4C1, SLCO5A1, SLCO6A1, SLF1, SLF2, SLFN11, SLFN12, SLFN12L, SLFN13, SLFN5, SLFNL1, SLIRP, SLIRP-OT1, SLIT1, SLIT2, SLIT3, SLITRK1, SLITRK3,
SLITRK4, SLITRK5, SLITRK6, SLK, SLMAP, SLN, SLPI, SLTM, SLU7, SLURP1, SLURP2, SLX4, SLX4IP, SLX9, SMAD1, SMAD2, SMAD3, SMAD4, SMAD5, SMAD6, SMAD7, SMAD9, SMAGP, SMAP1, SMAP2,
SMARCA1, SMARCA2, SMARCA4, SMARCA5, SMARCAD1, SMARCAL1, SMARCB1, SMARCC1, SMARCC2, SMARCD1, SMARCD2, SMARCD3, SMARCE1, SMC1A, SMC1B, SMC2, SMC3, SMC4, SMC5, SMC6, SMCHD1, SMCO2, SMCO4, SMCR8, SMDT1,
SMG1, SMG5, SMG6, SMG7, SMG8, SMG9, SMIM1, SMIM10, SMIM10L1, SMIM10L2A, SMIM10L2B, SMIM12, SMIM13, SMIM14, SMIM15, SMIM17, SMIM19, SMIM20, SMIM22, SMIM23, SMIM24, SMIM26, SMIM29, SMIM30, SMIM31,
SMIM32, SMIM33, SMIM35, SMIM36, SMIM41, SMIM43, SMIM5, SMIM7, SMIM8, SMKR1, SMNDC1, SMO, SMOC1, SMOC2, SMOX, SMPD1, SMPD2, SMPD3, SMPD4, SMPDL3A, SMPDL3B, SMR3B, SMS, SMTN, SMTNL1,
SMTNL2, SMU1, SMUG1, SMURF1, SMURF2, SMYD1, SMYD2, SMYD3, SMYD4, SMYD5, SNAI1, SNAI2, SNAI3, SNAP23, SNAP25, SNAP29, SNAP47, SNAP91, SNAPC1, SNAPC2, SNAPC3, SNAPC4, SNAPC5, SNAPIN, SNCA,
SNCAIP, SNCB, SNCG, SND1, SNED1, SNF8, SNIP1, SNN, SNORC, SNPH, SNRK, SNRNP200, SNRNP25, SNRNP27, SNRNP35, SNRNP40, SNRNP48, SNRNP70, SNRPA, SNRPA1, SNRPB, SNRPB2, SNRPC, SNRPD1, SNRPD2,
SNRPD3, SNRPE, SNRPF, SNRPG, SNRPN, SNTA1, SNTB1, SNTB2, SNTG1, SNTG2, SNU13, SNUPN, SNURF, SNW1, SNX1, SNX10, SNX11, SNX12, SNX13, SNX14, SNX15, SNX16, SNX17, SNX18, SNX19,
SNX2, SNX20, SNX21, SNX22, SNX24, SNX25, SNX27, SNX29, SNX3, SNX30, SNX31, SNX32, SNX33, SNX4, SNX5, SNX6, SNX7, SNX8, SNX9, SOAT1, SOAT2, SOBP, SOCS1, SOCS2, SOCS3,
SOCS4, SOCS5, SOCS6, SOCS7, SOD1, SOD2, SOHLH2, SON, SORBS1, SORBS2, SORBS3, SORCS1, SORCS2, SORCS3, SORD, SORL1, SORT1, SOS1, SOS2, SOST, SOWAHA, SOWAHB, SOWAHC, SOWAHD, SOX1,
SOX10, SOX11, SOX12, SOX13, SOX15, SOX17, SOX18, SOX2, SOX21, SOX3, SOX30, SOX5, SOX6, SOX7, SOX8, SOX9, SP1, SP100, SP110, SP140, SP140L, SP2, SP3, SP4, SP5,
SP6, SP7, SP8, SP9, SPA17, SPAAR, SPACA1, SPACA5, SPACA6, SPACA9, SPACDR, SPAG1, SPAG16, SPAG17, SPAG4, SPAG5, SPAG6, SPAG7, SPAG8, SPAG9, SPARC, SPARCL1, SPART, SPAST, SPATA1,
SPATA12, SPATA13, SPATA16, SPATA17, SPATA18, SPATA2, SPATA20, SPATA22, SPATA24, SPATA2L, SPATA31E1, SPATA31G1, SPATA32, SPATA33, SPATA4, SPATA6, SPATA6L, SPATA7, SPATC1, SPATC1L, SPATS1, SPATS2, SPATS2L, SPC24, SPC25,
SPCS1, SPCS2, SPCS3, SPDEF, SPDL1, SPDYA, SPDYC, SPECC1, SPECC1L, SPEF1, SPEF2, SPEG, SPEM1, SPEN, SPESP1, SPG11, SPG21, SPG7, SPHK1, SPHK2, SPHKAP, SPI1, SPIB, SPICE1, SPIDR,
SPIN1, SPIN2A, SPIN2B, SPIN3, SPIN4, SPINDOC, SPINK2, SPINK4, SPINK5, SPINT1, SPINT2, SPIRE1, SPIRE2, SPMAP2, SPMAP2L, SPMIP2, SPMIP4, SPMIP6, SPMIP8, SPN, SPNS1, SPNS2, SPNS3, SPO11, SPOCD1
